# cell integrity MAPK cascade

Organism: Schizosaccharomyces pombe
Source: Gene Ontology annotations
Aspect: biological process
Evidence codes: IBA biological aspect of ancestor; IDA direct assay; IEA electronic annotation; IMP mutant phenotype

A MAPK cascade that specifically ensures the maintenance and regulation of cellular structure in response to external signals, including plasma membrane stretching or cell wall alteration, to coordinate cellular responses such as growth, differentiation, and stress adaptation, thereby preserving cell integrity. Contains the  SLT2 (S.cerevisiae)/Pmk1 (S.pombe) MAP kinase or orthologs.

Genes annotated directly (3):
- pmk1 (MAP kinase Pmk1): involved in, IDA PMID:10365961; IMP PMID:8943330; IMP PMID:9135147
- mkh1 (MEK kinase (MEKK) Mkh1): involved in, IMP PMID:10365961; IEA
- pek1 (MAP kinase kinase Pek1): involved in, IDA PMID:10365961; IBA

Identifier: GO:0000196
Synonyms: cell integrity MAPK pathway
Parent terms: is a stress-activated MAPK cascade
